Organism: Drosophila melanogaster
Source: Gene Ontology annotations
Aspect: biological process
Evidence codes: IEA electronic annotation; IMP mutant phenotype

Genes annotated directly (1):
- flr (flare): involved in, IMP PMID:17565945; IEA

Further genes annotated to more specific terms (10):
CG7423, cpb, fliI, CG31715, cpa, tmod, qua, Gel, twf, Svil

GO term: regulation of actin filament depolymerization
Any process that modulates the frequency, rate or extent of the disassembly of actin filaments by the removal of actin monomers from a filament.
Identifier: GO:0030834
Synonyms: regulation of actin depolymerization
Parent terms: is a regulation of actin polymerization or depolymerization; is a regulation of protein depolymerization
Regulates: regulates actin filament depolymerization
Child terms with annotated genes: negative regulation of actin filament depolymerization (8); regulation of barbed-end actin filament capping (2)
